Organism: Mus musculus
Source: miEAA, NPInter mature

microRNAs (1):
mmu-miR-193a-3p

microRNA set: NONMMUG015851
